Organism: Homo sapiens
Source: GenCC gene-disease validity submissions

Genes (11):
- MT-ATP6 (mitochondrially encoded ATP synthase 6): supportive (mitochondrial, Orphanet) PMID:19433277 PMID:20301352
- MT-ND1 (mitochondrially encoded NADH dehydrogenase 1): supportive (mitochondrial, Orphanet) PMID:20301352 PMID:24830958
- MT-ND2 (mitochondrially encoded NADH dehydrogenase 2): supportive (mitochondrial, Orphanet) PMID:16738010 PMID:16996290
- MT-ND3 (mitochondrially encoded NADH dehydrogenase 3): supportive (mitochondrial, Orphanet) PMID:16023078 PMID:20202874
- MT-ND4 (mitochondrially encoded NADH dehydrogenase 4): supportive (mitochondrial, Orphanet) PMID:20301352 PMID:20502985
- MT-ND5 (mitochondrially encoded NADH dehydrogenase 5): supportive (mitochondrial, Orphanet) PMID:11938446 PMID:14520659
- MT-ND6 (mitochondrially encoded NADH dehydrogenase 6): supportive (mitochondrial, Orphanet) PMID:14595656 PMID:20301352
- MT-TK (mitochondrially encoded tRNA lysine): supportive (mitochondrial, Orphanet) PMID:20301352 PMID:24374964
- MT-TL1 (mitochondrially encoded tRNA leucine 1 (UUA/G)): supportive (mitochondrial, Orphanet) PMID:9323566 PMID:10356136
- MT-TV (mitochondrially encoded tRNA valine): supportive (mitochondrial, Orphanet) PMID:11799391 PMID:20301352
- MT-TW (mitochondrially encoded tRNA tryptophan): supportive (mitochondrial, Orphanet) PMID:9266739 PMID:19349200

Disease: maternally-inherited Leigh syndrome
Identifier: MONDO:0016814
